autosomal dominant progressive external ophthalmoplegia with mitochondrial DNA deletions 5
Drosophila melanogaster, Alliance of Genome Resources disease annotations

A chronic progressive external ophthalmoplegia that has material basis in heterozygous mutation in the RRM2B gene on chromosome 8q22.3.

Identifier: DOID:0111518
Synonyms: autosomal dominant progressive external ophthalmoplegia 5; PEOA5
Parent terms: is a autosomal dominant disease; is a chronic progressive external ophthalmoplegia
Evidence codes: IEA electronic annotation

Associated genes (2):
- mtDNA-helicase (mitochondrial DNA helicase): implicated, CEA (P{UAS-mtDNA-helicase.A442P}unspecified) PMID:22952820
- RnrS (Ribonucleoside diphosphate reductase small subunit): implicated via orthology, IEA based on RRM2B (Hsa)
